Organism: Mus musculus
Source: DIANA-TarBase v9

Targets supported by HITS-CLIP (2):
Zfp292 Zfp280b

microRNA: mmu-miR-18b-3p
